# formation of translation preinitiation complex

Organism: Canis lupus familiaris
Source: Gene Ontology annotations
Aspect: biological process
Evidence codes: IBA biological aspect of ancestor; IEA electronic annotation

The joining of the small ribosomal subunit, ternary complex, and mRNA.

Genes annotated directly (3):
- EIF2S2 (eukaryotic translation initiation factor 2 subunit beta): involved in, IBA; IEA
- LOC119868749 (eukaryotic translation initiation factor 2 subunit 3, X-linked-like): involved in, IBA; IEA
- LOC612587 (eukaryotic translation initiation factor 2 subunit 2-like): involved in, IBA; IEA

Genes annotated directly: involved in, IEA (7):
DENR, DHX29, EIF2D, EIF2S3, LOC487150, MCTS1, MTIF2

Identifier: GO:0001731
Synonyms: formation of translation pre-initiation complex; translation preinitiation complex assembly
Parent terms: is a protein-RNA complex assembly; part of cytoplasmic translational initiation
